Organism: Drosophila melanogaster
Source: Alliance of Genome Resources disease annotations
Evidence codes: IEA electronic annotation

Associated genes (2):
- Apc (APC-like): implicated via orthology, IEA based on APC (Hsa)
- Apc2 (Adenomatous polyposis coli 2): implicated via orthology, IEA based on APC (Hsa)

Further genes annotated to more specific terms (2):
- Raf (Raf oncogene)
- Src42A (Src oncogene at 42A)

Disease: acinar cell carcinoma
A carcinoma that has material basis in abnormally proliferating cells, derives from spindle cells and/or derives from giant cells.
Identifier: DOID:3025
Synonyms: acinar carcinoma; acinar carcinomas; acinar cell adenocarcinoma; Acinar Cell Adenocarcinomas; Acinar Cell Carcinomas; Acinic Cell Adenocarcinoma
Parent terms: is a adenocarcinoma; is a malignant cystadenoma
Child terms with annotated genes: pancreatic acinar cell adenocarcinoma (2)
